PMC2448841__F5
Homo sapiens, Harmonizome dataset PFOCR Pathway Figure Associations 2023

Proposed model of arrest of maturation/activation of DCs via ILT4 receptor and HLA-G ligand (Pathway Figure Optical Character Recognition, )

Study: PMC2448841
Link: https://pfocr.wikipathways.org/figures/PMC2448841__F5.html
Set type: pathway

Genes (7):
CSK, HLA-G, IRF5, MYD88, STAT3, TLR4, TRAF6
